Organism: Homo sapiens
Source: miEAA, GO Annotations indirect mature

microRNAs (139):
hsa-let-7b-5p, hsa-miR-106a-5p, hsa-miR-106b-5p, hsa-miR-124-3p, hsa-miR-1247-3p, hsa-miR-1253, hsa-miR-1255b-2-3p, hsa-miR-1287-3p, hsa-miR-129-1-3p, hsa-miR-129-2-3p, hsa-miR-1301-5p, hsa-miR-1304-3p, hsa-miR-133a-3p, hsa-miR-134-5p, hsa-miR-137-3p, hsa-miR-150-5p, hsa-miR-155-5p, hsa-miR-15a-5p, hsa-miR-15b-5p, hsa-miR-16-5p, hsa-miR-17-5p, hsa-miR-181a-5p, hsa-miR-186-3p, hsa-miR-193b-3p, hsa-miR-195-5p,
hsa-miR-200b-3p, hsa-miR-200c-3p, hsa-miR-20a-5p, hsa-miR-20b-5p, hsa-miR-21-5p, hsa-miR-2115-5p, hsa-miR-216a-5p, hsa-miR-218-5p, hsa-miR-219b-3p, hsa-miR-224-5p, hsa-miR-27a-3p, hsa-miR-27b-3p, hsa-miR-298, hsa-miR-302a-3p, hsa-miR-302b-3p, hsa-miR-302c-3p, hsa-miR-302d-3p, hsa-miR-302e, hsa-miR-302f, hsa-miR-30b-5p, hsa-miR-30c-5p, hsa-miR-3120-3p, hsa-miR-3133, hsa-miR-3159, hsa-miR-3160-3p,
hsa-miR-3160-5p, hsa-miR-3163, hsa-miR-345-3p, hsa-miR-3613-3p, hsa-miR-369-3p, hsa-miR-371b-5p, hsa-miR-372-3p, hsa-miR-373-3p, hsa-miR-373-5p, hsa-miR-3925-5p, hsa-miR-424-5p, hsa-miR-4287, hsa-miR-429, hsa-miR-4307, hsa-miR-4311, hsa-miR-4433b-5p, hsa-miR-4487, hsa-miR-455-3p, hsa-miR-4646-3p, hsa-miR-4685-3p, hsa-miR-4687-5p, hsa-miR-4698, hsa-miR-4766-5p, hsa-miR-4772-3p, hsa-miR-4773,
hsa-miR-4786-5p, hsa-miR-4793-3p, hsa-miR-4799-5p, hsa-miR-497-5p, hsa-miR-500a-3p, hsa-miR-516a-3p, hsa-miR-516b-3p, hsa-miR-519a-3p, hsa-miR-519b-3p, hsa-miR-519c-3p, hsa-miR-519d-3p, hsa-miR-520a-3p, hsa-miR-520b-3p, hsa-miR-520c-3p, hsa-miR-520d-3p, hsa-miR-520e-3p, hsa-miR-520f-5p, hsa-miR-520g-3p, hsa-miR-520h, hsa-miR-526b-3p, hsa-miR-548e-5p, hsa-miR-558, hsa-miR-5692a, hsa-miR-5692b, hsa-miR-5692c,
hsa-miR-5694, hsa-miR-580-3p, hsa-miR-595, hsa-miR-616-5p, hsa-miR-619-5p, hsa-miR-625-3p, hsa-miR-636, hsa-miR-648, hsa-miR-6502-3p, hsa-miR-6502-5p, hsa-miR-6504-3p, hsa-miR-6512-5p, hsa-miR-6516-5p, hsa-miR-658, hsa-miR-668-3p, hsa-miR-6728-3p, hsa-miR-6736-3p, hsa-miR-6778-3p, hsa-miR-6779-3p, hsa-miR-6787-3p, hsa-miR-6838-5p, hsa-miR-6840-3p, hsa-miR-6867-3p, hsa-miR-6890-3p, hsa-miR-7-5p,
hsa-miR-7113-3p, hsa-miR-7151-3p, hsa-miR-7162-5p, hsa-miR-7703, hsa-miR-7846-3p, hsa-miR-7976, hsa-miR-8063, hsa-miR-8084, hsa-miR-888-5p, hsa-miR-922, hsa-miR-92a-3p, hsa-miR-93-5p, hsa-miR-944, hsa-miR-96-3p

microRNA set: negative regulation of cysteine-type endopeptidase activity involved in execution phase of apoptosis (GO:2001271)
